GO0033151 v d j recombination
Homo sapiens, miEAA, miRWalk GO mature

microRNAs (37):
hsa-miR-100-5p, hsa-miR-193b-3p, hsa-miR-128-3p, hsa-miR-326, hsa-miR-30a-5p, hsa-miR-132-3p, hsa-miR-148b-3p, hsa-miR-374a-5p, hsa-miR-149-5p, hsa-miR-877-3p, hsa-miR-22-3p, hsa-miR-148a-3p, hsa-miR-181b-5p, hsa-miR-33a-5p, hsa-let-7e-5p, hsa-miR-324-3p, hsa-miR-328-3p, hsa-miR-484, hsa-let-7g-5p, hsa-miR-16-5p, hsa-miR-186-5p, hsa-miR-221-3p, hsa-miR-181a-5p, hsa-miR-766-3p, hsa-miR-26b-5p,
hsa-miR-505-3p, hsa-miR-615-3p, hsa-miR-18a-3p, hsa-miR-181d-5p, hsa-miR-941, hsa-miR-652-3p, hsa-miR-423-3p, hsa-miR-141-3p, hsa-miR-92a-3p, hsa-let-7b-5p, hsa-miR-671-5p, hsa-miR-24-3p
